Organism: Mus musculus
Source: Enrichr library MGI Mammalian Phenotype Level 4 2024
Set type: genes associated with a phenotype
Resource: http://www.informatics.jax.org/

Genes (120):
4933427D14Rik, Actr5, Aldh1a2, Alg8, Ankmy2, Arhgef7, Asf1a, Atp1b1, Axin1, Bcor, Bicc1, Bicral, Bmp4, Cars2, Cdh2, Cdk8, Cep41, Cited2, Ckap5, Clcc1, Cmtr2, Commd1, Cpap, Cripto, Csk,
Ctbp2, Dbn1, Ddx6, Dennd1a, Dhx29, Diaph3, Disp1, Dph1, Dsp, Ehbp1, Eloa, Flt1, G6pdx, Gatad2a, Glmn, Got2, Greb1l, Hand1, Hira, Hus1, Hyls1, Ift172, Ift38, Ift43, Ift54,
Ift88, Ints10, Ipo9, Isyna1, Junb, Kdm8, Kif3a, Kif5b, Kmt2b, Krit1, Mdh2, Mks1, Mmachc, Mthfd1l, Myrf, Nadk2, Ndufb5, Ndufs7, Nodal, Nog, Myc, Nphp3, Nr6a1, Nsmce2, Opa1,
Ovol2, Pcgf1, Pcnp, Pdhb, Phgdh, Pibf1, Pigq, Pitx2, Pkn2, Plpp3, Pole2, Ppp1r35, Psmg1, Rad1, Rad51d, Rad9a, Rbbp7, Rdh10, Rttn, Sass6, Sfmbt2, Rfc1, Slc30a9, Smad1, Smad5,
Smo, Sox17, Srd5a3, Stk11, Strap, Tbx20, Tdg, Tead1, Tgds, Tlk2, Tmed2, Tmem70, Trim28, Ubtf, Uqcc3, Vangl2, Vcan, Zic3, Zmym2, Sp2

Gene list: Abnormal Embryo Turning MP:0001700
